NONHSAG044279
Homo sapiens, miEAA, NPInter mature

microRNAs (6):
hsa-miR-429, hsa-miR-200b-5p, hsa-miR-655-3p, hsa-miR-299-3p, hsa-miR-200c-3p, hsa-miR-374c-5p
